Organism: Homo sapiens
Source: miEAA, miRTarBase mature

microRNAs (30):
hsa-miR-1249-5p, hsa-miR-1343-5p, hsa-miR-149-3p, hsa-miR-3150a-3p, hsa-miR-3152-5p, hsa-miR-3175, hsa-miR-3925-3p, hsa-miR-3928-5p, hsa-miR-4432, hsa-miR-4728-5p, hsa-miR-4774-3p, hsa-miR-4796-3p, hsa-miR-491-5p, hsa-miR-4999-3p, hsa-miR-548az-5p, hsa-miR-548n, hsa-miR-548t-5p, hsa-miR-6756-5p, hsa-miR-6763-5p, hsa-miR-6766-5p, hsa-miR-6769b-5p, hsa-miR-6785-5p, hsa-miR-6797-5p, hsa-miR-6806-3p, hsa-miR-6825-5p,
hsa-miR-6883-5p, hsa-miR-766-3p, hsa-miR-92a-2-5p, hsa-miR-939-5p, hsa-miR-9500

microRNA set: SOWAHA
